GTEx Prostate 20-29 vs 40-49
Homo sapiens, Enrichr library GTEx Aging Signatures 2021

Set type: genes differentially expressed between older and younger samples
Resource: https://gtexportal.org/

Up-regulated or higher (250):
BEND3P2, GABRP, DCDC2, H4C5, SIM1, LOC100421508, IGFL1, PTGFR, OR2L13, OR10A3, PRSS2, CPA1, GPR15LG, SMCO1, PAX2, MS4A1, PTCHD4, GAD2, TMEM213, CD79A, UPK1B, HBA2, ECEL1P2, GKN1, CELA3B,
KRT80, AMPD1, ERN2, NKX3-2, FOXI1, LINC02579, F2, ATP8A2P2, H2BC7, BPIFC, TERLR1, GLDC, TGM3, HBA1, PNLIPRP2, GPX5, LINC02009, HMX3, CLPS, LTF, TUNAR, PTPRQ, FAM30A, CELA3A, SNORD14E,
CYP24A1, MAFA, DUSP13B, MYH2, UGT1A8, RN7SL610P, DNAJB5-DT, OLFM4, SPINK13, PRSS1, MYL1, POU3F3, C9, LAMP5-AS1, MSLN, MYH1, TEX11, CTRB1, GC, DUSP2, FCRL5, LINC01644, LINC02422, SLC34A2, FCRL2,
EDDM3A, CDKN2A, LHCGR, HRK, HBG1, PGA3, LOC100420864, TNIP3, FOSB, VGLL1, CXCL10, ATP6V1G3, ANKRD36BP2, MYBPH, VN2R10P, RFX4, TNFRSF13B, WDR72, LINC00319, G6PC1, DUX4L9, CHRND, MMP7, FAM216B, POLR3DP1,
H2BC9, UBD, TNFRSF17, LINC00163, TAB3P1, DEPDC1B, MYF6, DLK1, MYOG, NPY2R, ATP6V0A4, MIR3142HG, BRI3BPP1, C5orf46, KAT7P1, LINC00635, CXCL5, GPR15, CTRB2, HAO1, LBP, ANXA8, PIGR, H1-6, METTL21C,
H3C4, IL19, SLC24A2, REG1A, LOC101927543, AGR3, GREM1, FOXL2, FGA, CLSTN2-AS1, LINC01231, SLC6A14, PROP1, REG1B, ODF1, GAS2L2, TGM4, NPIPA5, ARMC3, CRP, LOC100288570, RPL5P11, SLC13A2, NANOGP8, HMX2,
HBB, LINC00442, CELA2A, SACK1E, ADTRP, PITPNM2-AS1, MUC16, SLC28A3, H4C2, LOC286059, CCT6P2, IRX1, GDF15, NOS2P3, RNU6-925P, ABCA13, HMGB1P49, TMEM171, TCERG1L-AS1, LRRTM3, MROH2A, CD70, SULT1E1, PNLIPRP1, COL10A1,
SRMS, PNMA6E, H4C4, PCA3, ABCC12, GOLGA6L2, PRMT8, FAM3D, SERPINA1, LOC100422687, RBBP8P1, FAM133A, NUGGC, TREM1, MYO5BP2, XIRP1, LINC01736, NMU, TSPYL6, JSRP1, FGB, CST1, UGT2B7, CPNE7, SLC46A2,
B3GNT3, SHISA3, IGF2BP1, KNG1, SLCO1B3, H2AC7, PI3, ADAM7, TCN1, FOXJ1, HBD, FGG, LOC100507477, MCIDAS, GTSF1, CYP21A1P, MUC4, ATF3, H1-3, H1-4, CAPN8, H2AC13, SAA2, MARCOL, APOH,
FAM238A, IGFN1, DMBT1, PIWIL1, STAP1, PPP1R27, ADGRF1, PRLHR, TNNT1, SLC6A12-AS1, ETNPPL, CRACR2B, LOC102724428, ALKAL1, MTCO2P30, LINC02899, LOC645433, CCNYL2, GARIN5B, CCL20, SIK1, DSCAM-AS1, ST7-AS2, FBP2, JCHAIN

Down-regulated or lower (250):
PDZD9, HTR3A, CCDC144A, KCNH6, LINC01806, SFTPC, CREB3L3, LINC00939, LGI3, RN7SL363P, RPSAP39, LOC105369203, IYD, ORM2, DNAJC5G, MYL7, AMD1P1, GABRG3, KISS1R, LINC01095, KRT16P3, GOLGA8T, P3H2-AS1, MCHR1, KIR2DL4,
AOC1, NLRP13, COL26A1, MGAT4EP, PRRG3, RPL17P38, ANKRD20A8P, CYTL1, OTOP2, LOC112267895, TBC1D3F, LOC100420114, MSMB, KREMEN2, LOC102724560, ZNF730, LGALS7, LGSN, C1QL4, NPY, TCP11, LINC01864, ADGRF2P, LINC00668, PPM1E,
LOC101928940, GPR166P, LOC100422263, HLA-DQA2, SLITRK1, LOC105376276, NKX1-2, LOC653653, CYP4F2, LKAAEAR1, NXPH4, HHLA2, CLDN34, SLC9A3P3, USP32P1, TTLL8, SLC6A19, MARCHF11, LOC102723996, ERICH4, MUC7, ZAN, UNC5D, SPAG6, RFPL1,
KIR3DL2, CD177, SNORA12, HSFX3, HSD3B1, PIRT, TRG-AS1, CACNA1B, CEACAM20, GRPEL2-AS1, GNA15-DT, PPM1AP1, PPBP, OR2C1, LINC01364, FTCD-AS1, ADIPOQ, LRRC9, SEMG1, OR10V3P, ACP3, LINC03041, LOC105373352, RPL26P8, LOC340268,
PON1, RPL22P3, TDH-AS1, LOC101929759, DDX59-AS1, FEV, OTOA, POTEM, CST5, ACTL6B, RPL21P32, GRK3-AS1, LINC01954, SETSIP, CFAP74, LMAN1L, ADARB2-AS1, SI, TSPAN14-AS1, POTEH, PTCRA, PEBP4, PCAT4, CSE1L-DT, ITGAD,
SLC15A1, SYNGR4, LOC400036, LINC02266, DKK4, ENHO, LINC01446, CBY2, RNPC3P1, TENM1, RPL21P35, CA10, INHBC, KIR3DL1, NLRP5, RHBDF1P1, CCT8L1P, BRAFP1, GAPDHP47, CARTPT, OR2B8, PCDHB1, LOC440910, UTS2, LOC442497,
SLC10A6, TCAM1P, HISLA, KRT18P13, RPL6P28, NEFH, PDILT, SCTR, SYT5, LOC102725254, CCT7P2, GAS8-AS1, POTEG, LINC01471, FATE1, SPATS1, CPLX3, LAMB4, SCML2P1, RNU6-844P, DSCAS, OR2A20P, TEX26, KLKP1, DSG2-AS1,
SEMG2, LRRC3-DT, LOC100887072, LDHAL6A, ST8SIA3, SELENOV, LOC100130760, MTAPP2, GABRB2, SLC29A4, ZAR1, LOC100421620, CEACAM22P, DUX4L27, NPPB, OTOP3, KCNQ3, CPM, LOC100288097, ANKRD33, COL22A1, TMEM151A, PLPPR3, OR51E1, LOC105372412,
BTBD17, ESM1, SYT6, OPRK1, LRRIQ4, TDRD5, SLC5A8, RN7SL771P, PCDHA12, SYT13, PABPC1L2A, EPHA5-AS1, LINC00582, MTCYBP21, NUP210L, OR4F2P, SMIM32, SLC9C2, LOC105375341, KIF1A, LILRP2, RPL34P24, PRTN3, OR2S2, EFNA2,
LINC01561, CST2, HOXD1, GAL, SLC5A7, ANP32D, BNIP3P24, STON1-GTF2A1L, LRRC55, GJA3, NEFHP1, CRYBA2, UQCRBP3, MAJIN, SYN2, TNFSF18, DIPK1C, DLGAP1-AS5, FCF1P3, DPYS, CFAP299, RNA5SP301, LINC01973, CAMP, RN7SKP160
